Organism: Homo sapiens
Source: MSigDB 2026.2.Hs, Human Phenotype Ontology

Members (107):
POPDC1, SCN1B, MEN1, RRM2B, FH, CACNA1S, NKX2-5, KCNQ1, GCGR, SDHA, SDHAF2, KCNJ5, SCN5A, GABRA3, TMEM43, KCNJ11, PRKAR1A, GATA5, CITED2, VHL, YY1, JPH2, MYL2, POLG, CDKN2A,
CAV3, TLL1, TP53, SLC4A3, MYH7, DLST, KCNJ2, CLCNKB, JUP, ZNRF3, HNF1A, SLC25A11, ABCC9, NUP155, TWNK, GATA4, CNBP, MAX, RET, GYG1, CACNA2D1, DNMT3A, MYZAP, MYL3, PNPLA2,
KIF1B, GJA5, MYL4, CDH23, ISCU, GATA6, SDHB, THRB, NKX2-6, KCND3, SDHD, KCNE1, TERT, KCNJ3, SCN9A, ATRX, KLHL24, KCNH2, DTNA, PITX2, SCN3B, MDH2, MYH6, PKP2, TECRL,
MYOZ2, EPAS1, TMEM127, ABCC8, POLG2, SCN4B, BAG3, DSC2, TTN, KCNA5, UCP2, CTNNB1, KCNE2, EMD, CDH2, TMEM126B, LAMP2, POPDC2, PRKAG2, KCNJ18, SLC12A3, SLC25A4, ACTC1, SDHC, DSG2,
ADAMTS19, CCND1, NF1, NPPA, TRIM63, SCN2B, TBX20

Gene set: HP_PALPITATIONS
Palpitations. A sensation that the heart is pounding or racing, which is a non-specific sign but may be a manifestation of arrhythmia. [https://orcid.org/0000-0002-0736-9199]
Exact source: HP:0001962
